ATP:phosphate antiporter activity
Drosophila melanogaster, Gene Ontology annotations

Enables the transfer of ATP from one side of a membrane to the other according to the reaction: ATP(out) + phosphate(in) = ATP(in) + phosphate(out).

Identifier: GO:0140987
Synonyms: ATP:inorganic phosphate antiporter activity; inorganic phosphate:ATP antiporter activity
Parent terms: is a ATP transmembrane transporter activity; is a organophosphate:phosphate antiporter activity
Aspect: molecular function
Evidence codes: ISS sequence or structural similarity

Genes annotated directly (1):
- SCaMC (Short Calcium-binding Mitochondrial Carrier): enables, ISS
